Organism: Xenopus tropicalis
Source: Alliance of Genome Resources disease annotations
Evidence codes: IEA electronic annotation

Associated genes (1):
- g6pd (glucose-6-phosphate dehydrogenase): implicated via orthology, IEA based on G6PD (Hsa)

Disease: congenital nonspherocytic hemolytic anemia 1
A congenital nonspherocytic hemolytic anemia that has material basis in mutation in the G6PD gene on chromosome Xq28, and is the most common genetic form of chronic and drug-, food-, or infection-induced hemolytic anemia.
Identifier: DOID:0051003
Synonyms: CNSHA1; congenital nonspherocytic hemolytic anemia-1
Parent terms: is a X-linked monogenic disease; is a congenital nonspherocytic hemolytic anemia
